# nail disease

Organism: Xenopus laevis
Source: Alliance of Genome Resources disease annotations
Evidence codes: IEA electronic annotation

An integumentary system disease that is located in nail.

Associated genes (2):
- foxn1.L (forkhead box N1 L homeolog): implicated via orthology, IEA based on FOXN1 (Hsa)
- foxn1.S (forkhead box N1 S homeolog): implicated via orthology, IEA based on FOXN1 (Hsa)

Further genes annotated to more specific terms (40):
atp6v1b2.L, atp6v1b2.S, cast.L, cast.S, celsr1.L, celsr1.S, col7a1.L, col7a1.S, ercc2.L, fzd6.L, fzd6.S, hoxc13.L, hoxc13.S, il17rc.L, il17rc.S, krt17.L, krt17.S, lmx1b.2.L, lmx1b.2.S, lmx1b.L, lmx1b.S, mapk8.L, mapk8.S, msx1.L, msx1.S,
pex1.L, pex1.S, plcd1.L, plcd1.S, setbp1.L, setbp1.S, smarcad1.L, smarcad1.S, stat1.L, stat1.S, tbc1d24.2.L, tbc1d24.2.S, tbc1d24.L, tp63.L, tp63.S

Identifier: DOID:4123
Synonyms: nail diseases
Parent terms: is a integumentary system disease; is a skin disease
Child terms with annotated genes: pachyonychia congenita (2); T-cell immunodeficiency, congenital alopecia, and nail dystrophy (2); pure hair and nail ectodermal dysplasia (2); photosensitive trichothiodystrophy 1 (1); chronic mucocutaneous candidiasis (6); Malformed Nails (23); Leukonychia Totalis (4); nail-patella syndrome (4)
